Set: abnormal intercellular signaling peptide or protein level
Species: Mus musculus (genes given as human orthologs)
Database: Harmonizome dataset MPO Gene-Phenotype Associations
Description: abnormal concentration of any regulatory protein or peptide that is a signaling molecule involved in the process of paracrine communication (Mammalian Phenotype Ontology, MP_0008835)
Link: http://www.informatics.jax.org/searches/Phat.cgi?id=MP:0008835
Set type: phenotype
Association: gene-phenotype associations from phenotyping studies of knockout mice
Measurement: association by various assays depending on phenotype

Genes (311):
A2M, ABCB4, ACE, ACKR1, ACKR4, ADAM17, ADAR, ADORA2B, AHR, AIM2, AIRE, APBA3, APEX1, ARID5A, ARRB2, ASH1L, ATF2, ATG16L1, B2M, BAG4, BBS12, BCL2L12, BCL6, BRD2, C3,
C3AR1, C5AR1, CARD11, CARD9, CASP12, CASP4, CAV1, CBS, CCL13, CCR1, CCR3, CCR5, CD14, CD19, CD200, CD28, CD36, CD44, CD47, CEBPB, CEBPD, CGAS, CHRNA7, CLCA1, CLEC4D,
CLEC4E, CLEC7A, CLIC4, CPB2, CREBBP, CRH, CSF1R, CTSC, CTSE, CUX1, CXCL10, CXCL16, CXCL6, CXCR2, CXCR3, DGKZ, DHX58, DMD, DTX1, DUSP1, EGR1, ENPP2, F2R, F2RL1, F3,
FAS, FASLG, FCER1A, FFAR2, FLG, FLT3, FOS, FOXN1, FOXO1, FOXP3, FYN, GATA1, GBP5, GIMAP1-GIMAP5, GNAI2, GPR183, GPR21, HCK, HEXB, HIF1A, HNRNPD, HRH4, HSPB8, HTR2C, HTRA2,
ICAM1, ICOS, ICOSLG, IDO1, IER3, IFIH1, IFIT2, IFNAR1, IFNB1, IFNG, IFNGR1, IL10, IL10RA, IL12A, IL12B, IL12RB1, IL12RB2, IL13, IL13RA1, IL13RA2, IL17A, IL17RC, IL18, IL1A, IL1B,
IL1R1, IL1RN, IL2, IL21, IL22, IL23A, IL25, IL27, IL27RA, IL31RA, IL4R, IL5, IL6, IL6R, IL6ST, ING4, INPP5D, IRAK2, IRAK4, IRF1, IRF3, IRF5, IRF7, ITGAD, ITGAL,
ITGB2, ITGB3, KIT, KRT1, LAT2, LBP, LDLR, LEP, LEPR, LGALS3BP, LGMN, LIF, LILRB4, LRRC4C, LTA, LYN, MAGED1, MAP3K14, MAPKAPK2, MARCHF7, MAVS, MC4R, MCAM, MEFV, MEP1A,
MERTK, MIF, MIR122, MMP19, MMP9, MPL, MST1R, MSTN, MTA2, MUC5AC, MYD88, NCKAP1L, NCOA3, NFATC2IP, NFE2L2, NFIL3, NFKB1, NFKBIA, NFKBIB, NGFR, NLRC3, NLRP12, NLRP3, NLRP6, NLRX1,
NMU, NOD2, NPY1R, OASL, OLFM4, OLR1, OSMR, PACSIN1, PARG, PARP1, PCSK1, PDE4D, PELI1, PGLYRP2, PILRB, PLA2G10, PLA2G4A, PLAT, PLAU, PLAUR, PLCD1, POMC, PPIA, PPT1, PRF1,
PRKAB1, PRKCE, PTGDR2, PTGER4, PTPN6, PYCARD, RAB27A, RAMP1, RC3H1, RELB, RHBDD3, RHBDF2, RIGI, RIOX2, RNF128, RORC, RSAD2, RUNX3, S100A9, S1PR3, SAMSN1, SARM1, SCARB1, SELENOK, SERPINA6,
SERPINB1, SERPINE1, SFTPA1, SFTPD, SH3BP2, SIGLEC1, SIRT3, SIRT7, SLAMF6, SLPI, SMAD3, SMG1, SOCS1, SOCS2, SORT1, SPHK1, SPON2, SPP1, SRA1, STAT1, STAT4, STAT6, STING1, STX11, TBC1D23,
TBK1, TBX21, TGIF1, THBD, TICAM1, TIPE2, TLR2, TLR3, TLR4, TLR7, TLR8, TNF, TNFRSF10A, TNFRSF1A, TNFRSF1B, TOLLIP, TP53, TRADD, TRAF2, TRAFD1, TREM2, TRIM21, TRPM2, TSLP, TWIST2,
TXNDC2, TYK2, UNC93B1, USP18, USP21, VAV1, VAV2, VAV3, VDR, ZC3H12A, ZFPM1
